Proliferative neural progenitor cell, Cerebral organoid
Homo sapiens, CellMarker 2.0

Papers: Glial cell diversity and methamphetamine-induced neuroinflammation in human cerebral organoids. Molecular psychiatry 2020 (PMID 32051547)
Tissue: Cerebral organoid
Condition: normal

Marker genes (4):
- SOX2 (SRY-box transcription factor 2): experiment (PMID 32051547)
- GLI3 (GLI family zinc finger 3): experiment (PMID 32051547)
- TOP2A (DNA topoisomerase II alpha): experiment (PMID 32051547)
- PAX6 (paired box 6): experiment (PMID 32051547)
